Gene set: Premature Obstetric Labor
Species: Homo sapiens
Database: Enrichr library DisGeNET
Set type: genes associated with a disease
Resource: https://www.disgenet.org

Genes (104):
CCL8, FGL2, VPS51, KCNA3, NOD1, MIR200A, TRIM67, SFTPA2, ADRB3, SFTPA1, MMP2, DIAPH1, PGD, IL18, PTBP1, CCL18, FMO3, PTGES, ACVR2B, TNF, OXT, BECN1, CXCL8, XPR1, PGRMC1,
F2, TLR4, GABPA, FOXO1, TIMP4, MYL4, SELE, PGR, RHOA, IL4, KLF5, F10, IL6R, ANGPT2, NAMPT, MIP, BMP2, ADRB2, PECAM1, CBLIF, IL13, VCAM1, PTGDR2, TSL, IL6,
REN, EGF, PPP1R14A, HSD17B2, IL1RN, HOXA10, SIRT6, CCL20, ITIH2, ANGPT1, PTGS1, CCL5, ICAM1, MTG1, IL1B, XBP1, FMO6P, SLIT2, PKN1, MT-CO2, NFE2L2, IRF1, CCL2, OSM, BTF3P11,
DAP, COMMD1, KCNK2, CRH, AKR1C1, CD55, CBR1, F2RL3, TAC3, PTBP2, INHBE, PHGDH, UCN, TNFRSF11B, HPGD, SFTPC, EGFR, PNLIP, F2RL1, PTGFR, PGF, LGALS13, F2RL2, CXCL5, F2R,
SFTPD, HSD17B1, IL10, PTGS2
